Organism: Homo sapiens
Source: Enrichr library COMPARTMENTS Curated 2025
Set type: proteins located in a subcellular compartment
Resource: https://compartments.jensenlab.org/Search

Genes (39):
AEBP2, ASXL1, ASXL2, ASXL3, CBX2, CBX4, CBX6, CBX7, CBX8, COMMD3-BMI1, EED, EZH1, EZH2, HDAC2, KDM2B, MAGI1, PCGF1, PCGF2, PCGF3, PCGF5, PCGF6, PHC1, PHC2, PHC3, RBBP4,
RBBP7, RING1, RNF2, RYBP, SAMD11, SAMD7, SCML2, SKP1, SUZ12, TRIM37, UBAP2L, YY1, YY2, ZFP42

Gene set: PCG PROTEIN COMPLEX
